GO term: bicellular tight junction
Species: Xenopus tropicalis
Database: Gene Ontology annotations
Description: An occluding cell-cell junction that is composed of a branching network of sealing strands that completely encircles the apical end of each cell in an epithelial sheet; the outer leaflets of the two interacting plasma membranes are seen to be tightly apposed where sealing strands are present. Each sealing strand is composed of a long row of transmembrane adhesion proteins embedded in each of the two interacting plasma membranes.
Identifier: GO:0005923
Synonyms: zonula occludens
Parent terms: is a tight junction; part of apical junction complex
Aspect: cellular component
Evidence codes: IBA biological aspect of ancestor; IEA electronic annotation; ISS sequence or structural similarity

Genes annotated directly (3):
- actn1 (actinin alpha 1): located in, ISS
- popdc1 (popeye domain cAMP effector 1): located in, ISS; IEA
- shroom2 (shroom family member 2): located in, ISS; IEA

Genes annotated directly: located in, IEA | is active in, IBA (41):
cldn18 cldn6 marveld2 cldn2 cldn17.3 cldn11 cldn23 cldn19 ocln cgn cxadr cldn22 cldn6.2 cldn10 ocel1 cldn8 cldn24 cldn1 cldn34 cldn4 frmd4a cldn3 cldn15 patj cldn7
frmd4b cldn8.3 LOC100492957 cldn5 cldn16 tjp1 cldn8.4 cldn8.2 cldn14 cldn15.2 f11r mpdz cldn17 tjp2 LOC101731682 tjp3

Genes annotated directly: located in, IEA (30):
arhgap17, arhgef2, ccdc85c, cldn10l, cldn12, clmp, jam2, jam3, lin7a, lin7b, lin7c, lsr, magi1, magi3, mpp7, nphp1, ocel1.2, pals1, pard3, pard3b, pard6b, pard6g, tbcd, tgfbr1, traf4,
vapa, vasp, vsig8, wwtr1, yap1

Genes annotated directly: is active in, IBA (9):
- amotl2 (angiomotin like 2)
- cgnl1 (cingulin-like 1)
- LOC100496232
- cdh5 (cadherin 5)
- amot (angiomotin)
- amotl1 (angiomotin like 1)
- pof1b (POF1B, actin binding protein)
- igsf5 (immunoglobulin superfamily member 5)
- aga (aspartylglucosaminidase)
